Organism: Homo sapiens
Source: miEAA, Cellular miRNAome Highly expressed mature

microRNAs (11):
- hsa-let-7a-5p
- hsa-let-7f-5p
- hsa-let-7i-5p
- hsa-miR-100-5p
- hsa-miR-10a-5p
- hsa-miR-10b-5p
- hsa-miR-127-3p
- hsa-miR-22-3p
- hsa-miR-222-3p
- hsa-miR-92a-3p
- hsa-miR-99b-5p

microRNA set: Highly expressed in Mesenchymal stem cell derived adipose tissue
